# cAMP binding

Organism: Canis lupus familiaris
Source: Gene Ontology annotations
Aspect: molecular function
Evidence codes: IBA biological aspect of ancestor; IEA electronic annotation; ISS sequence or structural similarity

Binding to cAMP, the nucleotide cyclic AMP (adenosine 3',5'-cyclophosphate).

Genes annotated directly (2):
- CNGA1 (cyclic nucleotide gated channel subunit alpha 1): enables, ISS
- RAPGEF2 (Rap guanine nucleotide exchange factor 2): enables, ISS

Genes annotated directly: enables, IEA (7):
- PDE10A (phosphodiesterase 10A)
- PRKAR2B (protein kinase cAMP-dependent type II regulatory subunit beta)
- CNGB1 (cyclic nucleotide gated channel subunit beta 1)
- CNBD2 (cyclic nucleotide binding domain containing 2)
- PDE2A (phosphodiesterase 2A)
- PDE4A (phosphodiesterase 4A)
- HCN1 (hyperpolarization activated cyclic nucleotide gated potassium channel 1)

Genes annotated directly: enables, IBA; IEA (6):
- POPDC3 (popeye domain cAMP effector 3)
- PRKAR2A (protein kinase cAMP-dependent type II regulatory subunit alpha)
- PRKAR1B (protein kinase cAMP-dependent type I regulatory subunit beta)
- PRKAR1A (protein kinase cAMP-dependent type I regulatory subunit alpha)
- POPDC2 (popeye domain cAMP effector 2)
- POPDC1 (popeye domain cAMP effector 1)

Identifier: GO:0030552
Synonyms: 3',5' cAMP binding; 3',5'-cAMP binding; adenosine 3',5'-cyclophosphate binding; cyclic AMP binding
Parent terms: is a cyclic nucleotide binding; is a adenyl ribonucleotide binding; is a anion binding
